# HOXA3 (homeobox A3)

Organism: Homo sapiens
Source: ChEA3 tissue library, lung
Content: genes co-expressed with the factor in samples of this tissue

Co-expressed genes (300):
RAB13 RP11-172F4.2 B4GALT2 RFXAP ZNF602P EFNA2 RPL23P2 CTB-47B11.1 GPATCH4 RP11-65E22.2 HMGB1P20 RP11-90H3.2 CHTOP CKS1BP3 HMGB1P5 PFN1P1 SAMD11 RP11-552F3.12 RP11-700P18.2 RP11-330M2.4 RPS19P3 HMGB1P11 RP11-425L10.1 TTF2 CBX3P9
FAM86JP CTBP2 RTN4RL2 RPL5P22 SLC24A5 MXD3 AC104306.1 ANP32B MYL6B HCN2 PGRMC2 RP11-364B6.2 HPD SEPTIN7P7 PTMA PHOX2A PRKAR2A ZMAT2 RP11-603J24.9 ZNF428 CLCN2 CIAO3 NCLN PDZK1 C11orf86
RPL5P5 IFT22 USH1C RP11-35N6.6 RP11-643G16.4 TBC1D3I CENPW PLCD3 AL135787.1 HOXC6 CALM2P2 BAIAP3 TEKTIP1 WBP11P1 CIDEC MYOCD UGT1A6 PCDHA12 RP11-124L9.2 GSTM5 SLC5A11 IRF2BPL PRMT2IP COX20 RP4-800G7.2
FSTL3 NALF1 HSP90AB2P YLPM1 TCEAL6 TRIM31 RPL21P135 CANT1 HES1 SEC61A2 DACT2 GSPT1 HMGN2P46 BAAT ALPI CRYBG2 CARD14 GLTPD2 RPL5P29 ENTPD2 FOXP3 PDCD7 AC016549.1 BCL9L IER5L
SLC7A5 CDX2 ZNF44 F13B GPS2 MISP F7 ZNF589 AP2A2 UBOX5 HNRNPA0 KRT8 LILRA4 RABL6 CUEDC1 HNF4A TOMM40 KHSRP TYW3 GPR83 MAFK EID2 FADS2B TMEM53 KLHL34
NACA4P SNRPFP1 SPDYE14 G2E3 HAVCR1 CNTD1 UBE2R2 RPS7P11 NCOR2 RAET1E CMIP PSMC5 RP11-757F18.3 OR7E12P RP1-85D24.1 ZC3H4 MIDN MFSD12 SNX31 COX5A NCAPD2P1 ZSWIM9 PPFIA1 ASB16 FBXO40
TSKU CTC-559E9.6 ART1 MMP24 EEF1DP5 RHOV EMC10 HSFY1 VTN AKR1D1 HOXA1 LA16C-4G1.4 RP1-169I5.4 NHERF4 BIRC5 C22orf46P SOX12 SERBP1P4 DTD2 CTTN OR51G2 SNF8 NPM1P27 LRTM2 CHST13
ACTN4 KRT78 SLC29A4 TM4SF20 DIXDC1 AGRN RPS27A PELP1 DNMT3B SULT1A4 DDT YBX1P1 TMEM184A TMOD3 SOCS5 SNX22 EMC3-AS1 RP11-2I17.1 RP11-347C12.3 ZNF649 NRARP AC009065.1 ZNF875 LRRC24 PITX1
SEC16B SHROOM1 KRT18 CPSF1P1 RFX1 ZBTB45P2 ABTB2 PI4KAP2 GPR37L1 RP11-184C23.1 OR7E126P PANX2 BRI3BP MPC1L STAG3L2 DFFB LHX8 TNRC18 HSPB1 EEF1A1P13 RP11-451G4.2 MMACHC ZNF836 TMEM200B VDAC1P4
UBALD1 CASP14 PAQR9 LRP5 HOXA6 BCAN ZNF687 ERICH4 PDE11A RP11-69L16.6 ITPRIPL2 GLDC BAIAP2L1 RAB15 SCAF1 SLC39A1 ISY1 KRT8P19 RP11-507A3.1 CAPN15 AC010184.1 RP11-332E4.1 GUCA2B RHBDL1 ULK1
CAMK2N1 CERS2 AC005559.3 AC018641.7 NR2F6 B4GALT1 MIX23 PAQR4 HOXA13 CTD-2017D15.1 ITGB1BP1 METTL16 MARK2 RP13-766D20.1 PTPRH RP11-496I2.5 PGP MOCS1 RP11-248E9.4 PMS2CL POLR2J SCARB1 CTC-281F24.5 PRPF19 SEMA4G
HOXA2 SSH1 UBE2J2 RP11-351N4.4 PACS2 SNX3P1X RP11-510N19.3 DUX4L1 DUX4L2 DUX4L3 DUX4L5 DUX4L6 ECI1 GUCA2A RAD52 AC006987.5 BIRC7 CCNQ SUSD1 ANKRD19P HNRNPA1P33 WDR5 KB-1410C5.4 KBTBD6 RARB
